Organism: Homo sapiens
Source: Enrichr library WikiPathways 2016
Set type: genes taking part in a curated pathway
Resource: http://www.wikipathways.org/index.php/Download_Pathways

Genes (67):
WNT10B, MAPK9, WNT10A, PRKCI, PRKCZ, FBXW2, WNT5A, CTNNB1, FRAT1, PPP2R5C, LRP6, PLAU, PRKCB, FZD6, PPP2R5E, FZD3, WNT7B, AXIN1, WNT3A, CSNK1E, RHOA, FZD10, PRKCE, LOC101929777, MYC,
LDLR, PRKD1, WNT2B, PRKCH, WNT11, SFRP4, CCND2, APC, CCND3, PRKCG, ROR1, RAC1, PAFAH1B1, WNT3, WNT6, WNT16, FZD1, GSK3B, FZD8, LRP5, FZD2, RYK, PRKCD, KREMEN1, PRKCA,
FOSL1, DVL1, WNT4, WNT7A, MAPK10, PRKCQ, FZD5, FZD7, DVL2, WNT5B, WNT2, CCND1, FZD9, JUN, ROR2, WNT1, DVL3

Gene set: Wnt Signaling Pathway Homo sapiens WP428
